# PD129034

Organism: Homo sapiens
Source: Probes & Drugs

Targets (4):
- PIK3CA (phosphatidylinositol-4,5-bisphosphate 3-kinase catalytic subunit alpha): biochemical pActivity 5.05
- PIK3CB (phosphatidylinositol-4,5-bisphosphate 3-kinase catalytic subunit beta): biochemical pActivity 6.16
- PIK3CD (phosphatidylinositol-4,5-bisphosphate 3-kinase catalytic subunit delta): biochemical pActivity 8.05
- PIK3CG (phosphatidylinositol-4,5-bisphosphate 3-kinase catalytic subunit gamma): biochemical pActivity 7.7
